endopolyphosphatase activity
Bos taurus, Gene Ontology annotations

Catalysis of the reaction: polyphosphate + n H2O = (n+1) oligophosphate. The product contains 4 or 5 phosphate residues.

Identifier: GO:0000298
Parent terms: is a pyrophosphatase activity
Aspect: molecular function
Evidence codes: IEA electronic annotation; ISS sequence or structural similarity

Genes annotated directly (1):
- NUDT3 (nudix hydrolase 3): enables, IEA; ISS
